Organism: Homo sapiens
Source: Enrichr library Virus-Host PPI P-HIPSTer 2020
Set type: human proteins that interact, or are predicted to interact, with a virus or viral protein
Resource: http://phipster.org/

Genes (47):
APP, ATM, ATP1B1, BAG3, BRCA1, C2, C4BPB, CD101, CD46, CD55, CD8A, CFH, CFHR1, CFHR2, CFHR3, CFHR4, CFHR5, CSMD1, CSMD2, CSMD3, CSNK2A1, CSNK2A2, EP300, FBLN7, FN1,
GABBR1, GRB2, ICAM1, NPM1, SEZ6L2, SFN, SRC, STAT1, STAT3, SUMO2, SUSD4, SVEP1, TERF1, TERF2, VCAM1, VSTM2B, YWHAB, YWHAE, YWHAG, YWHAH, YWHAQ, YWHAZ

Gene list: Echovirus E15 VP3
